# gall bladder (part 1 of 3)

Organism: Sus scrofa
Source: TISSUES (Jensen lab), experiments channel; confidence from 1 to 5
Aspect: BrendaTissueOBO

A small, pear-shaped muscular sac, located under the right lobe of the liver, in which bile secreted by the liver is stored until needed by the body for digestion.

Genes annotated directly: confidence 0, Array (3760):
TPPP3 GCC2 PNKP ATG2A HTRA3 PKIB RFX3 ACYP1 PLD4 DCBLD2 GALNT9 SLC35E2 RNASEH2B SUMF2 ADCK1 RBM48 ASAH2 LOC110258323 WDR77 NLRC3 TBC1D2 NEURL1B TMEM109 ZNF428 LOC100515166
TMEM101 RPS6KA1 BBS4 NUDT19 ST3GAL5 TGFB3 TTF2 RIPK4 PTCD2 AATF RBM23 LHX2 FNDC5 LOC110259104 TBX18 RBM24 GRIK5 CARS2 INTS1 OR10A4 FAS DIPK2A NSRP1 FASTK UMOD
TREX2 K7GRN6_PIG HSD17B2 RCL1 SERPINB8 GNL1 TRAF2 PPFIA4 FMN2 LAMB3 CUX1 STX12 BEND4 KIF1C ZDHHC7 CASP10 TMEM239 ANKZF1 PDX1 LCN6 EML2 SLC35A1 LOC110258963 ANXA1 OR51F2
DYNC2I2 LNX1 SCUBE3 ATP6V1D CROT FBXL6 PRND PLPP7 NHLH2 C5H22orf23 TINF2 SNX2 EXOSC2 P4HTM CIDEA MED8 SHARPIN COMMD3 LRRC8B CDC34 ABTB3 FAM170B MYH7 SLC7A14 MIR29C
ZBTB1 ST6GAL2 ZNF521 ID1 SMPD1 B3GNT6 MTF2 SCEL CHAD LOC100513362 GLMN XPO4 TAFA3 GFI1B PIEZO2 SUMF1 MGAT2 C14H8orf74 LOC396787 IL1B2 PRSS22 LIN37 DCDC2 SCRN3 THG1L
ZW10 PLAAT3 MIGA1 CCL4 KRT75 TARBP2 STRADA SIGLEC5 TRPA1 VAT1L C8G CAMK1D UBE2J2 PPRC1 TRIM68 METRN PNCK RAPGEF5 TMEM183A GATA4 ANKRD13B METTL2A GMPS ELAC1 CCDC92
TRAPPC12 N4BP2 HOXA2 TMEM52 IL1RAPL1 DHX40 SRBD1 FOXB1 F1RWE6_PIG MTPAP CYBC1 CHCHD4 CD200 VAMP1 SDF2L1 XYLT2 USP6NL LOC100624226 VPS52 ZBTB37 N4BP3 ZMAT3 SLC60A2 ME2 GTF3C6
FAM221B A0A287BHN8_PIG DYNC1LI1 GRAMD1C VPS37D VNN2 PLCD3 PRDM10 ACAD10 RNF182 JAML CSRNP3 PPM1M KCNK10 RPA1 PCLO POLR3F MVK TSTD3 CYB5D2 ROR2 NEFM MRPS25 BPIFB4 HMX1
EDN1 I3LND9_PIG SLC27A4 SLC30A4 TUBGCP2 KLHL29 GATA2 PHF10 ASF1B GALK1 MGME1 RNF144B KIRREL3 EDARADD CCDC74B MRPL1 ARHGAP24 EXOSC8 ZNF449 LOC100517524 RASEF MOGAT2 UBA5 PPAT CACNA2D1
FOXA3 CHFR NFXL1 TRAPPC13 ST3GAL1 ORC3 B3GLCT P2RY13 SBSPON LGR4 WDHD1 GRHL2 ZDHHC15 BICRA BAG4 SPART DHFR ZNF518A LRP8 BORCS5 ARHGEF10L KIFC3 IQSEC3 IL18R1 ZNF613
UPB1 GGA2 CBX8 NSMAF CCNJ RLF DYNC1I2 LDLRAD3 GAB3 HTT DCP1B PPP1R16B LBP SMARCD2 RPL22 SLU7 ATR GDF11 SNRPA1 CCKBR MEDAG MYRIP GORAB ESF1 BLOC1S5
LOC100514860 QRFPR LIPM LOC100155759 DSE THUMPD2 ALG13 C1orf112 CUEDC1 NKG7 LOC100516631 TMUB2 CHRNA9 LOC100519674 P2RY14 NAA30 SLCO5A1 RHBDD3 MRPL50 COLGALT2 FBXO7 TMEM266 CTTNBP2 SPCS1 BUD23
HOMER2 ALKBH8 CLEC19A ZNF365 LOC100154979 SPNS3 DMXL1 ZNF438 BACH1 CCDC33 WDR87 GPR176 C5orf34 HNF1A LRRCC1 SLC2A7 CLCN5 PAMR1 ZBTB48 IL18BP DOCK10 ARRDC3 LOC100523913 AGPAT5 TDRKH
GCC1 SELENOK UBE2L6 MIR504 PARS2 ZSWIM8 SLC22A15 CCNQ SETD1A TEX44 DGKA USF2 LHX6 CEACAM16 CHIC1 TP53I13 MED7 GCAT HCRT BMPER CDPF1 HDAC11 TTC14 OR10Z1 STIM2
POMT1 CADM4 PAPLN PLCH1 WNT1 LETM1 RABGAP1L SLC35D3 PLCD4 PEX11A ST8SIA2 SIK1 HOXB2 TM6SF1 ssc-miR-708-5p PTH2 P3H2 AP5M1 STX6 SLC9A7 C1RL MFAP3 IGSF5 ssc-miR-28-5p LOC100152710
PSMC6 ARHGAP27 GOLT1B ZNF134 PTK2B ODR4 TMEM145 KCP UBN1 ICE1 BTN1A1 HMGN3 MAN1C1 PDCL SFI1 MYO1A NUP54 ASXL1 PUS3 DENND4B VPS18 SNX33 TMEM201 FNDC4 TAF12
LOC100517771 CYP2D6 PLIN4 TMEM135 CCR10 OIP5 UNKL AGBL5 RRP9 LOC100514986 GPT GTF3A LOC100512926 RAB11FIP4 ACVRL1 NKX2-1 BLZF1 EMC8 HRC MT1A STK32A ZBTB8B SYNJ1 RGS12 EDAR
PGLYRP4 MAPK8IP3 MGST2 RNF222 PHKB SP9 SLC24A3 IFRD2 RINT1 GALNT11 CWC22 BANK1 DNAJB14 MTERF2 RASA2 NOS1AP DKK2 SH3BP5 CUTC RRS1 NRARP FXN FZD3 ITGB3 HLTF
GET1 TRPM6 RPTOR LOC110258217 PDIA2 LIAS SPHK1 COL8A2 PRR15 UIMC1 ATAD2 PI3 ADNP2 ELMOD2 ZNF184 TBATA OR6V1 ZNF276 DPF2 LYZ RGS22 MDGA1 ITIH2 GFOD1 HERC6
PWP2 POLR1B NPR2 NUDT17 LRP3 DIRAS3 RFXANK ZZZ3 TCEAL1 CCL8 MIR187 FJX1 TRIM13 ENTR1 VSTM2B MAB21L4 DBNL LINGO1 CTCFL SLC66A1 RARG DIAPH3 TIGAR TP53 LOC100738642
HSDL2 PAK3 HDGFL1 TRIO EIF3M SUGP2 CRYM ZNF541 CCDC59 CUL2 SNRPC CCM2 EMC9 NUDC TFR2 LOC100523624 ARNT2 RAPGEF4 BSPRY PPEF1 EBP PTPRH CHM SSU72 ME3
SPATA3 TUBB1 CDCA7 SH2D3C DENND3 PFKFB4 NKX2-3 SAE1 MYH7B BZW2 EIF4ENIF1 B9D2 IPO4 SIGLEC15 CENPC DARS1 EDC3 SKOR2 RIMBP2 SGK3 SEC61G WDR12 PARP11 CORO1A NFATC2
COL4A6 ETFDH SEC61A2 RP1L1 F1S9H7_PIG WFIKKN2 DRG1 ERO1B MICU3 PFDN2 HOXB8 CA1 TAC3 PUS7 PLP1 KLHL13 ZBTB8A CLDN8 SRP54 NDUFA1 PIGQ ELAPOR2 LOC100621423 MCF2 DNAJC7
KLHL14 ELAPOR1 HKDC1 CEP131 NACAD LOC100516511 LOC100156766 FAM20C NAGLU INPP1 RPL22L1 TXLNG CLCC1 PLK4 TLR9 ILDR2 SHB HEMK1 CCDC188 RCC1L ATP6V1C1 CENPW PPP3R1 CHEK1 KCND3
RFWD3 BAHD1 PDGFB MRPL46 PFDN5 SPIRE2 EFCAB7 ADPRS USP11 MAPK10 PVRIG ZNF629 IMP3 CLN8 ATG4C MMRN1 LOC100152873 USP18 PEX13 GPATCH1 TRIM35 DFFB SLC26A5 SLC4A3 C14orf119
GAS2L3 EMID1 PLAA SLC25A47 FOXM1 ZNF622 CKAP2 NUDT14 LZTFL1 CALCR SLCO1A2 FASTKD3 FAM110B LIMCH1 PSMD14 MTFR1 NUP107 RPUSD1 LOC100624131 BTBD17 PDE1C ITIH1 DAP3 CTH SERINC2
TFIP11 LOC100521877 POU6F2 DIPK1B CDC37L1 XCR1 CYP4A24 RPS11 TMEM234 SCN7A SLX4 AMBP METTL25 SGMS2 ASXL3 ERICH3 CLEC7A ZIC3 STX1A WRAP73 AAAS ARL10 KMT2D MIR214 XRCC6
ANKS4B DNAAF5 REPS2 SCARF2 LRATD1 A0A5G2QGQ9_PIG FOXI1 SACK1G RNF214 TMEM25 APOO FAM78B PTGR2 SMC1A SORCS3 PHB2 PKNOX2 C11orf80 CRLF3 SLTM SARNP METTL6 SLC29A4 TACC3 MMP1
C4orf46 SNPH LOC110258855 GALNT5 SAMD5 NKX2-8 PFDN6 STK33 LOC100515784 KCNJ3 LOC100525471 PRRT2 FAM234B DMRT1 ATXN2L CSRNP1 DNAJC6 CPNE5 OSBPL7 F2RL2 LOC100622415 SCNM1 SLC35F5 LOC100158011 ANKRD29
SNTB1 C2CD2L FLVCR1 CIITA LAMTOR2 TXNRD2 ZNF213 PIANP POLD2 KIF3B TELO2 SYCE2 ARHGAP45 SLC7A2 CYP2U1 HIGD1A C14H22orf15 KIAA1755 KIAA1614 MAPDA NKX6-1 CEP192 MIDEAS ZFYVE9 PHLPP1
MEGF8 TRIM4 SPATA17 AP4B1 PLIN3 PWWP3A FOXRED2 USP45 BOLA3 VTI1B NDP SH2D7 OLR1 C2orf49 SEMA7A NCF4 OSBPL6 NANOG SLC49A3 LYSMD4 REL GLRX3 PPP1R13L XYLT1 WFDC5
MAP3K12 MED25 CADPS2 TGS1 SFXN2 CHRD OPA1 LCN10 ACAN ZNF26 SYTL1 ADI1 HMOX2 FBLN7 CNIH3 KRT25 SMOC1 MSMB RNF141 MERTK SLC7A10 BNIP1 PIMREG ZNF711 WDR6
HMGCL CREB3L4 RUMY1 REV1 PCSK9 LEF1 FAM234A C12H17orf75 FOXI2 PAPPA2 HACL1 HAUS5 SNAP91 FAT3 LIG1 PROK1 ZDHHC18 FAM120B TIAM1 ESPNL CDK2 KCTD20 CASS4 CD209 NXPE3
SCN5A SPTB FBLL1 NLN ELAVL3 TSPAN33 ARID3B SUV39H1 DNAJC15 SLC25A20 TOP3B STING1 QRFP SLC25A26 ADARB1 CD300LG ZNF274 NCF1 FAM193A RARS1 POLR1F TSR3 STXBP5 ISOC2 EIF4E2
R3HDML MLX HSPA13 HOXD4 CD40LG LRP2 ISX DTWD1 A1BG ATP6V1G2 ZC3H3 C12orf65 LMO3 LOC100157785 LOXL1 PCID2 ULK2 PDE12 MAD2L1 FAM53C PTK7 KDM3A AQP2 SLC47A2 ADAP2
IRGQ RXFP4 NCAPD2 SLC25A13 ANKRD46 ARMC7 CCDC198 NKAP ANKRD33B XRCC3 F1RQ46_PIG GRIN3A PAQR6 LOC100521140 ABHD5 FAM171A2 POLR1E PML PCLAF ZDHHC23 SELP FAM76B BTBD8 ARHGEF40 ACKR5
BEX3 RNF217 RBM14 LRRC8C PHKA1 CDIP1 LOC100521825 ADAMTS12 LOC100152566 SLC35F1 MRPS35 HOXC13 PHF14 PAQR4 MATN1 NPC1L1 LOC100738412 FRMD3 LNPK ZNF668 NUDCD3 I3LN83_PIG CCDC125 POLR3C TMEM270
FOXD4 GGA3 MGAM2 KIAA0040 ADRB1 ERCC6L2 MIR218-1 IZUMO1R MAP3K14 C11orf1 OTULINL RNLS LOC100525346 NDUFB1 SLC35E4 F1SMH2_PIG UBASH3B PHLPP2 WDCP FRMD1 KYNU HSPBP1 MAT2B ALDH4A1 PILRA
SOX21 TREH ROBO4 SLC20A2 HYPK LOC110255204 STARD13 PDK2 PARVG L3MBTL2 PGM3 MAN2C1 A0A287B4H3_PIG THUMPD3 CHN1 ARID4A MRPS5 EFL1 CD3E UNCX DEPP1 C3H2orf42 TTL RAB11FIP5 EDA
ssc-miR-365-3p TNS2 PMS2 KCNE3 HPN ELP1 TNFRSF17 DPH5 TRAFD1 TBC1D2B SOCS4 LOC100152712 IPO8 LIN54 THEMIS2 JAK2 HMGXB3 NPLOC4 AK1 BCL11A ZNF451 ELP2 FN3KRP TRMT9B VMA22
TUFM PPP2R5B TBCK LOC110255217 C1GALT1C1 LOC100523076 SLC28A1 LRRTM3 PSMG4 IKBKG NUP42 THAP12 BHLHA9 MOB4 ALDH1L1 MMAB ZNG1 LOC100156107 CRYZL1 CIMAP1B PRIM1 EXO5 IFT54 NUDT5 SPMI
MCM4 DACH1 LOXL4 CPOX TSEN34 PLCG2 FGD6 TRPC3 ZNF268 ERN1 DBNDD1 ZNF582 HAUS6 KHDRBS3 DYNC2I1 NCLN ADGRG7 KIF12 C8orf37 MDC1 CMTR1 TMEM237 KDM6B WAPL GRB10
RRM2 METTL24 GPD1 ADAM22 PPP2R2C HSD17B1 CCDC14 DIPK2B SERPINE3 ALPL RFLNB CARNMT1 PDZK1 DOP1B FGF21 LRP12 PNPLA4 TEX10 DYSF SMARCA1 SMN1 TBC1D14 SRP9 TAF1C LOC100522147
CCAR2 LOC100152878 LOC100153719 JAM2 TTYH2 MPZL2 FITM1 MDM4 GSKIP GPA33 NFKBIE LOC100523420 COLQ A0A287BQ31_PIG KIAA1958 ABHD10 PRKDC SIRAL2 WDR76 RWDD2A NTF4 FBXO25 GTF3C1 POU2AF1 DHX30
DDX52 SFTA2 BRAT1 MYBPC2 FGF13 PKP2 TCF15 RASD1 SLC9D1 I3LA07_PIG DNHD1 ENGASE FGFR3 LEO1 RAB4B PDE11A RNF138 ING1 DCUN1D5 HMCES LOC100156062 ADAT1 PPME1 PHYKPL SPSB4
LNX2 TERF1 A0A287BKK9_PIG KCNE1 PANX1 SKA3 PMM1 RAD51AP1 RBFOX1 PSMB9 CABCOCO1 TRAPPC2B TOX DCPS BARD1 HSPB9 IGFALS LHX4 TNFAIP8 RPL17-C18orf32 RABL6 DPF3 AKIRIN2 ZNF34 LOC100524508
MN1 HTR3A OR1D5 SELENOO KDF1 STK10 CC2D1B BCL3 LY6H FANCG ALG5 TMCC1 ABHD3 A0A5G2RHI4_PIG ZFP30 SUSD3 PRPF31 MIR429 MINDY3 IFFO2 CUL4B ANGPT2 FBXO3 MDN1 RNF20
REG4 PYROXD2 STRIP2 ZNF287 TAF6L MDK NICOL1 KAT2A MRAS SLC66A3 DENR MYBPH KHK SERPIND1 BPIFB2 JMY FAP TTLL4 NLRP7 LRIT1 RFTN1 MC3R PLEKHG5 TGDS P2RX2
ACSS2 FIBIN ALG12 FZD6 INTS5 NPSR1 RFC4 RASGRP3 MRPL13 IGSF9B NEURL3 CADM3 PADI2 RUSC2 TMEM140 SVOP PWP1 DARS2 RPS15 NPTX1 PHF7 ENC1 JPH2 LOC100518301 ASAP3
FGGY LOC100513259 CACNG5 MEIS3 TRIM7 LOC100520442 LRCH2 IL2RG VPS8 CHMP1A PNPLA8 GARIN1A PRSS16 CRELD1 STAG1 CAPG C7orf50 DOCK2 SMG6 KLHDC8A SLC25A16 LOC102165149 NUAK2 DNM1 NRAP
CHST7 ADGRG5 UNC80 TMEM160 LIG4 ZKSCAN8 E4F1 MPHOSPH8 UBE2QL1 USP37 KRT32 RARS2 MRAP2 CLDN17 UBE2D4 UBE2C HCLS1 TBPL1 PROM1 LOC100737816 LEMD2 B4GALT2 METRNL CXorf21 ASPHD2
WDR11 OSR2 KLC4 VPS13A AMPD3 CACNA1E HSF1 CTDP1 TNFRSF4 PCMT1 CIAO1 ST6GALNAC5 GABRQ LOC106506400 GGH IL12A ssc-miR-2366 CTNNBL1 PRMT7 DZANK1 ISM1 CTSO NCKAP5 ARL4D ARHGEF39
PDLIM3 HPS5 ABCD1 MAFK AP1G2 LOC100154757 LOC100153093 PIF1 ATOSB OTC LIMD2 RPL26L1 TBC1D1 AURKB PLK3 PRKAR1B JMJD7 RTF2 NT5C ROBO2 ADAMTS5 SMS TMEM107 TRMT13 RENBP
NQO1 PACC1 LOC100519710 SGF29 HSD3B1 ZC3H4 EMX2 FGR ZKSCAN4 HSPBAP1 PRM2 MRPL2 CHADL HSD17B7 MED12L AGMO TBC1D19 EVI5 PYM1 KLHL35 CCDC82 NT5E ARHGEF38 MIB2 BCCIP
OASL ACOT6 SPATA6 ITPKC WDR37 ZNF787 RALGPS1 GUCY2D FKBP1B HOXA13 LOC100155823 F1RXJ3_PIG TMEM67 VAX2 GABPB1 STAB1 LOC100154782 P2RY10 POLI EBF2 LRRK2 OR5C1 MEOX1 PGAP3 ZCCHC8
LOC100522263 ADAMTSL4 LY9 PRPSAP1 THAP5 NCKIPSD ARHGEF28 THSD1 PDIK1L TMEM158 CNOT10 PAQR9 MIR98 GLI1 HEXIM2 SEMA6C USP43 POLG CARD19 MFSD8 SBSN GALNT18 WDR38 CRNN GRIA4
ALG6 VDAC1 TRAF3 GRIA1 CD19 SMC4 LOC100515042 ZC3H12C KIF17 NOL6 PRKRA RWDD3 FECH NTHL1 ATP8B2 VPS11 HRH1 RSRC1 DTX1 CHD1 PTTG1 OXCT1 RUVBL2 TGM3 PNO1
SLC10A2 TENT5B CYRIA SLC25A32 GPN1 TDRD1 SPACA4 RBM12B ANKRD61 TENT4A FGF12 ZNF576 DAPP1 MOB3C NRBF2 INTS4 ASS1 ATL1 SACK1B ANAPC5 DDX47 PRR35 VWA5A MLKL GATAD1
AP1S2 GRPR NHSL2 TLL2 NRIP1 DCUN1D4 CCDC102A CYP4V2 TERF2IP NMUR1 NADSYN1 CDCA7L INTS2 INS FLAD1 AAK1 VMO1 CD93 OAT ABCC10 HIPK3 KMT2B ENTREP2 CDR2L SCN3A
COL4A5 BLTP1 WAP CNTROB SYTL5 IGF2BP3 DLX1 GSDMD LHFPL7 RANBP17 ABCF2 GPLD1 NPY4R ADCY2 TTC38 B4GALT3 MAP4K1 FLOT2 ITK TRAPPC14 POLR3D C11orf53 KMT5A RCBTB2 INTS7
PLCL1 CBLC CCDC71 VENTX HMX2 SH3GL2 SRPK3 INTS11 MIR2411 PSMC2 CHD1L NDUFAF3 NEU1 CCL11 BTNL9 DGUOK TTI1 CTNND1 MAP3K8 DQX1 RMC1 HSF2BP ANGPT4 RASSF10 ACOT8
KIF3C RRN3 CFAP65 RFX5 C17orf113 DHRS4 UBE2G2 NEURL1 GDPD2 PPIL1 RGCC TMEM86B OBP2B C3orf18 NOC4L PHYHD1 IGF2BP1 IKBIP CHST12 IRS4 PALMD RTP1 MIR146B SESN2 GPR173
RUFY4 MCM8 GXYLT2 PRDM6 SCCPDH LMX1B PCYOX1L NRIP3 SH2D6 HS3ST3A1 KY KLHL20 SEMA4A NUB1 LUC7L TREM2 PDE7B LRRC38 TUFT1 TSSK4 MMS22L DYNC1I1 SNX20 ZFYVE26 AMIGO3
ENO4 CXXC5 DLG3 HRG LOC100523670 MAMDC4 ADPRM TRIM41 LOC100627167 TOMM40 PLA2G1B NT5M SF3B6 IL17RC APPL2 ADAMTS20 SRD5A1 BRD7 NT5DC2 TGFB1 SLC45A1 REXO5 SFTPC SKAP2 HAT1
PSEN2 E2F1 GFRA4 VCF1 TOMM34 DRD2 ABCG8 PPP1R35 RPS6KA2 MID1IP1 GEMIN5 TTC39B GIPC2 MR1 POGLUT1 ARID1B FLYWCH1 FBXO40 NEFH GULP1 TIMM21 NUDT13 GPATCH2 MAGI2 MYCT1
GAS6 CDK11 ECHDC3 COP1 PCGF1 PTH1R SCAMP5 KNDC1 TAF1A TLE3 CSNK1G1 GJA5 C6H1orf174 LMCD1 TRIT1 ACTR6 LYPD1 GDF9 TMEM44 SPATA2L SEMA3G AP1AR R3HCC1L APOBEC1 DPP3
SH3TC2 KCNK17 ZFP92 RAB11FIP3 OSGIN2 LOC102167001 ING3 DUS1L STX3 NDRG2 SPRYD3 APIP SEMA4F PHF23 SLC13A4 DNAH9 CSF3 FCAMR MTRR NSD1 DOCK4 SLITRK6 BLOC1S2 OR52J3 AMN
DIS3L2 PRKCZ SLC25A27 DLL4 CALHM2 ZNF24 IGSF9 ITIH4 TRMT10B DLGAP2 PRSS55 LOC110262260 TMEM40 ZNF839 KYAT1 HSD11B1 GATM VWA1 VSNL1 HABP4 DEFB1 NMI POLR3E MGAT5B FOXA2
RIC1 IZUMO2 ATG9B WIPI1 SCML2 SYMPK GAREM1 FAM222B GLI2 LOC100520757 SETDB2 NEURL4 LIF DPM2 HYKK F1SUX2_PIG METTL25B PRPS2 MEGF11 MUC2 ART1 ARHGEF15 CPSF4 ANGEL2 MTX1
AKR1B1 TPK1 SLC25A25 DISP2 KIF24 KATNB1 LFNG DOLK BDKRB2 SRCIN1 H2AC1 CNTN4 GIGYF2 GGNBP2 DDN SHE ZBTB35 ARID4B RINL VGLL4 RASL10A SFT2D3 IGFBP2 CDC40 GPR160
PRPF4 PPM1G FAR2 NAA38 TOMM20L RFC3 SYT11 RPAP1 GFER TSPAN11 CFAP20 C9orf131 WHAMM PDGFA TNS4 TOR2A THSD7A ASAP1 CASR PALS2 DET1 LIN7B PLD2 TRH BMI1
TMEM255B FAXDC2 CYP2B6B MAIP1 ATP6V1F INKA2 PRDM12 LPCAT1 NR2C1 LOC100737912 TTR CCDC12 MCHR1 ZNF674 MRM3 TMEM151A SPG21 LOC100513415 CELSR3 CXCL10 KLHL2 NUBP2 SYNC DNAJC16 CLEC1A
ANKMY2 KLHL32 ZNF572 AWAT2 IL1B SUMO3 AHSG IFT38 SLC26A2 FKRP VILL PLCD1 A0A5G2RNA6_PIG TMOD2 UNC5A RUFY3 POGLUT3 TCTN2 GPATCH2L A0A5G2QZ01_PIG LOC100622082 KAZN DCAF11 WDR35 OR10S1
MMGT1 RIMKLA JMJD6 GREB1L ANGPTL7 DNAAF8 BCL7B EYA1 SMARCE1 DHRS7 LPAR4 APEX2 SHOX2 KCNG2 ARHGEF11 DUSP13B P3H3 RGP1 LOC100152206 XRCC5 ADPGK NDUFS5 LRRC75B PLEKHA2 NEDD1
TRAT1 SMYD5 NCAPD3 LONRF1 FBXO17 NKX2-5 RHOD TIMM29 EMILIN3 PDSS1 SLC35B2 C2orf72 CCDC69 GRID2 ETV3 UTP4 MYCL NECTIN1 UTP14A JPH4 MIRLET7I TNK2 LIN52 EVI5L WIPF3
ZFTRAF1 RPAP3 S100A14 ARHGAP30 C5orf15 BET1 GDF2 DMXL2 CFP S100A10 EIF2B3 ISM2 L1CAM DCBLD1 AZGP1 CNP LRRC24 IFT122 MKRN1 B3GAT2 WDR3 CHODL NCKAP1L HINT3 SNX21
TLL1 DTX3 KCNU1 TMEM131L ZNF536 KLF8 ARHGEF7 PSTPIP1 ACAT1 ATP5MG CASP8AP2 OTUD7B MYT1L CNST MRPL28 CDKAL1 TBC1D12 ERMAP SIRT1 THAP7 COL8A1 G0S2 THNSL1 PRKCQ HENMT1
KCTD1 HTR1E FRG1 SDCCAG8 GRIN2A CEP20 XRCC1 KIF26B LARS2 KIAA2012 EGLN2 SNX11 TUBGCP4 PPFIBP2 EML3 VIPR2 TRABD FIG4 RAP1GDS1 TSPO2 CDH17 ACADM CCDC136 F1RYF6_PIG NPTXR
ROM1 ND6 PRF1 FBXO24 NRL ANGPTL1 COMMD6 SFSWAP HS6ST3 IFT43 TIPE3 POMT2 GALNT16 WIPI2 CAMKV DONSON RAB26 ZNF18 PLCG1 LYPLA2 CLASRP ALS2 MIR196A-2 ZNF740 PELP1
PCNP CSF2 PSMD12 TRIM65 RNF121 LOC110255232 HIRIP3 GNLY KCNK6 RASL11A DNTTIP1 RAB4A UTP20 UFSP2 A0A286ZHX0_PIG LRRN3 SERPINA5 MACO1 FUBP3 S100A7 ZC3H12D RRM2B LOC100124654 ARL4A ANAPC10
URB2 EMILIN1 SOWAHD CYTIP LOC100522130 DPF1 MSL1 ZNF655 RNF122 TAMALIN STEAP4 FGD5 ADAMTS15 PRKAG3 DIO2 TACO1 WNT9B DDX42 SYBU RCAN3 LOC100737988 RBBP9 HEPHL1 SCAF1 FXR2
A0A5G2RFA1_PIG CRABP2 OTULIN CEP43 MIR99B KLHDC7A XYLB OLFML2B GRM1 SEC22A RNF6 DNAJC18 GFM1 GSPT2 CDCA4 NMT2 NUDT1 LOC100625810 INSYN2A SLC1A7 ZNHIT6 PPP1R9B FYB1 MDGA2 NOLC1
WWC2 GBP2 PLEKHM2 DISP3 CLMB KCNH2 LETM2 SMURF1 TXNRD3 MSI1 MAST4 PHF1 NPY1R PRKAB1 SASH3 SEMA4C VSX2 A0A287BI91_PIG LOC102158088 LOC100517900 DDX31 KATNA1 PAQR3 SETD1B TCEAL4
KCNC4 STYX LRSAM1 CGREF1 ADAM21 MYOM1 ACKR1 TAF8 TRPM8 HPD IGSF1 HAX1 HOXB5 ORAI1 A0A286ZW56_PIG PTPRJ SCN2B MTO1 CDH2 ANKS1A LTV1 ADRA1B RANBP3 CACNB3 FAM81A
SLC25A40 TFF2 CLK3 AURKA SDAD1 P2RX6 CTNNBIP1 ADAM8 ABTB1 CDK2AP1 WASF3 RBM17 SOX11 PLA2G6 GPR68 EVL GDAP1L1 LOC100519177 KLHDC9 SCUBE1 SCN8A LANCL1 B4GALNT1 KCNJ14 CISH
KCNA3 SLC19A2 RBAK KMT5B ZC3H6 MST1 RNF135 DALRD3 HELLS SMAD7 HEATR6 TBCCD1 HHIPL1 TCAP SLC41A2 NKX1-2 PTX3 POU3F4 SYDE2 RFFL AKAP7 FGF23 CD8A LACC1 GREM2
ZBTB33 TLK2 ZFAND2A FIGLA TRNAU1AP METTL21A SELENOS RMP64 NPM3 FTSJ1 EXOSC3 ANAPC7 NTNG1 LOC100620521 IL11RA ADGRL4 NXT1 TMEM42 C12orf49 BCL10 RRH DMRTB1 CDH18 BLVRA TNC
CDC20 PODN KIF20B LOC100158167 HAUS7 TJAP1 ZNF687 KPTN ROGDI PACSIN1 TAC4 GSS VWA2 KCNG4 ADHFE1 ZNF583 UBXN2A NEFL CYP2W1 NKIRAS2 KRT82 CRTC2 GCLM FSD1L SLC24A4
ANO9 LGI1 PRSS56 MED24 TOR1AIP2 KRT72 DNAJC2 GRIK3 LOC100738739 DZIP1 C15orf39 RIMS1 MECOM PCYT1B KISS1 C4orf19 IL34 ARHGEF1 ZBTB2 PPIH KLHDC4 LOC100520042 SHPK KBTBD7 GCA
PRADC1 GSTM3 SMCP PM20D1 CRACDL MIGA2 AGAP2 ZNF174 SLC7A4 PKD2L1 HOXB3 TMEM79 ZNF23 NME3 SLC16A13 VPS54 ASB15 RIPPLY1 ILF3 UBXN8 UNC13B ABCA3 EXOSC1 PDK4 NDUFAF1
TRDN KLK1 OR4K2 LMBR1 FKBP5 FOXA1 ENPP2 RNF151 ATP6V1H NFX1 FNDC1 ZNF514 CTSL RBKS MAPK4 THTPA SART3 FAH CADM2 NEGR1 NMRAL1 ABITRAM APH1B TEX2 TTC23
MOK LOC100512549 PREX2 PCSK4 TIPRL PTPN23 SYPL2 CUL5 SNRPD3 CMTM7 ELMO3 ARAP2 SLC1A3 THNSL2 ZNF182 FAM3D NRG3 NKX2-4 PCGF3 NAPB LOC100155138 TBX19 SGSM2 LIMK1 TRAIP
GAPVD1 BAK1 TTC24 TAF4B ORC5 COMMD2 FAABTP MYPOP LOC110258087 ZNF641 TCTN3 BCAP29 KPNA7 AMMECR1 SORL1 MKRN2OS LOC100513800 SH3TC1 SRGAP1 NDUFS1 SDSL RAB3IP TRMT2B QPCTL ATP1B2
IGSF8 LOXL2 NFATC2IP MICALL1 COL15A1 TAF13 INA GASK1A URM1 MTFMT WDR90 BRPF3 ssc-miR-92a GPR52 USP54 XKR8 MTM1 AXIN2 MTERF3 WHRN SLC8A2 ADAMTS19 NSMCE4A A0A5G2QG23_PIG ODAD4
ITGA2B GSTZ1 F12 DOCK11 CAMSAP1 ASB3 UBASH3A CECR2 TCHHL1 UCHL1 TACC2 TEX9 PCDH19 GPR37 CBFA2T3 GOLGB1 SLITRK5 PPP1R26 LOC100512181 TEN1 TAF3 CLC PDYN RNASEH1 CBLN4
PJA1 MIR34A CCNYL1 CLDN14 HES3 FDXACB1 SECISBP2 PHGDH SOHLH1 TBC1D22B METTL4 UBE3A NOP14 TMEM198 FAM181B PHC1 ENOX2 TTC9B SAG PLPP6 TMEM120B PCSK2 SLC35H1 PIN1 SKIL
TMEM185A POLL MYO18B AFG1L LOC100736710 GTF3C3 USP28 BEST1 CFAP70 NAGPA TMED5 GLE1 PPP1R1A GK5 E2F5 C5orf30 NEK1 PUSL1 PNPO YDJC MARVELD2 LOC100518442 SCRT1 GZMB FAM171B
CCDC185 FOXL1 KIAA0754 LIPH MKRN2 CLEC11A POLDIP2 KSR1 WRNIP1 ZNF205 KIAA1217 MRM1 CLCN1 CIB2 MRPS27 PDK1 SHROOM2 SLC5A2 F1RNR1_PIG SPTLC1 MIS18BP1 USP36 EFS LOC110258131 SNRPE
TRAPPC11 DDX55 RCHY1 PAPOLG LINS1 PPID C1H15orf61 GON4L WDR45 OLFM3 CD48 CYP11A1 FDPS CD248 SIM1 TMEM268 DEF6 STOML2 TTLL7 GALE RECQL5 HSDL1 PRXL2B OGFOD3 F1SSN1_PIG
GPAT3 ZNF777 DNAH12 MCM3 SIRT5 LOC100620277 PLCXD3 RTN4IP1 DHX29 LAMA3 METAP1 LOC110259006 LGI3 IVL ADGRF5 LOC100739499 FBXO22 MRPS18B UTP18 GPR132 NOXA1 TCP11L2 SACK1F ATXN7L3 TMEM213
GALP SIX2 LRFN3 AP4E1 PKN3 FAM178B METTL1 IFI35 RITA1 GBE1 MORN2 LOC100153261 GNRHR2 WDR27 NOX4 CCBE1 ASB2 POP4 OSBPL10 CEP295 CIAPIN1 GRM7 SNRNP35 MDFIC TMEM177
TMCC2 PLCE1 PPP1R3B OLFML1 VIPAS39 NELFB MLST8 CCSAP C1orf53 ARID5A RAD18 MRPS30 PDE1B FFAR1 BLMH ssc-miR-143-3p TUBGCP3 ACSM3 ZNF48 NR5A1 SMPDL3A ZNF467 CLIP3 KCNIP1 CCT8L2
TLNRD1 HAS2 SMUG1 RTCA DMRTA2 KCNG1 LOC100525053 FKBPL LIPT2 ASF1A ADORA2A ABCA7 SERTAD1 MIRLET7A-1 LOC100151922 SLC27A3 MIR205 PPP2R3A GPR153 SPATA20 C9orf152 SETDB1 LDLRAD1 MRPL19 MYCN
SCNN1D FHAD1 TAF11 E2F3 NGDN PPP1R3G KL PHYHIP LOC100524737 C15H2orf69 GPR180 TIE1 TASOR2 CMPK2 ZMAT5 MMP24 DGKI EIF1AD CLIC2 MRPS14 LAPTM5 INTS8 PDZD7 MASTL PRKCH
DYNLT3 CXorf38 AVPR2 RASGEF1B MRPL35 GLA PAK1IP1 RTRAF OXSM LOC100513557 DYRK3 HOXB1 APOOL CCDC51 OLIG1 LOC110258581 PRMT9 DHCR7 P3H4 AKT2 BAMBI CPEB1 ANKRD22 SHPRH TM4SF18
PLEKHG3 BPIFA1 ELMOD3 C19orf12 WDR46 TLCD3B PEBP4 WBP2 MCCD1 SLFNL1 KLF1 A0A287B5P1_PIG MIR9-1 GNPAT HOXD8 CDH6 DDX24 ACOX3 HK1 NSL1 TSPAN2 HMX3 RBP1 OAZ2 CALY
KIF2C RASSF5 KIAA0513 RNF40 SYN1 CFAP184 TMEM230 STK26 MEIS2 LEPROTL1 GLTPD2 LOC100518330 SLC38A6 COL17A1 NENF UCP2 MID2 CCDC9 ZIC1 TESK2 AIMP2 HSD11B1L LHX9 TAMM41 ZBTB18
SLC25A33 HIBCH CD3G MCRS1 RHBDD1 MRPL36 MANSC4 SPRY3 KCNB1 FGD2 NKX3-1 SMARCD3 PXYLP1 NCOA7 CORO2B EGFL7 INPP5D STRA8 KIZ RASSF4 LOC100515551 PREPL OSBP2 PEAR1 SELENOT
IFNA1 ITGB1BP2 MAD2L2 FRMPD2 TUB INIP TBX15 USP40 RIPOR1 CTNND2 RFC5 CACNA1D LCP2 NANS FSCN1 HOXB6 ARHGAP28 LEMD3 PKD1 GPAM ACOX2 MIR1285 USP1 REEP1 LOC100739490
KIFC1 BEX1 CCL24 CELF1 TBX2 LOC100517545 ANKS3 RPL10L HOXD3 TGFA CCL17 F1S7L1_PIG MIR100 YKT6 DDRGK1 BMS1 UTP25 ADAMTS4 CP GLI4 ZNF770 PSMA2 HCST AVP BICD1
SEC16B LOC100157987 UBE2O STAMBPL1 LITAF PRICKLE3 CD2BP2 ABCG1 DCLRE1B MAGEF1 DNAL1 RANBP6 CFAP73 DNAJC27 ASTE1 FRMD8 DUSP10 UROD GRIP1 ZPR1 SLC16A10 SLC25A34 RCCD1 PNOC DSG1
TMEM132B ZFHX4 GIMAP6 TBC1D8 LRRC32 VCPIP1 MDFI RSPH14 DNAJB3 ANKRD6 AAGAB MRPS11 CRTAP MS4A12 MYO1B SUPT6H SH3GL3 C4H8orf33 GSX1 HAVCR1 ATP13A4 IL21R PCED1A TNNT2 HOXA3
CERS6 ATXN7L1 PPARA HMBS RIMKLB EFNA4 ARHGAP23 SH3RF3 TUBB2B MIR484 RNF7 EGFL6 MTHFD2 ZNF143 NIM1K LOC100152428 LOC100623999 LOC100622424 PTPA IMPA1 IL10RA GRK4 BARHL1 PHACTR2 VDR
RABGGTA NFIL3 HGF AGTRAP KCNJ2 ZAN ANKS6 CSKMT PITX2 ZSWIM1 SPICE1 WNT5B FAM177B CCN4 HLX PARD6G SLC39A5 XPNPEP2 CMTM5 MIR652 ZBTB26 ZDHHC2 HPSE2 LGI4 MCEE
ENDOV MIR95 ALDOC FIGN BRINP2 TTC5 EIF2AK1 RBM42 SMG5 RBM15B KLHL21 MICAL1 IL25 EPN3 LSM11 OBI1 DBH PLEKHH2 EIF2S1 DIP2B ANKLE1 ACKR2 REM1 ARL11 NFRKB
LOC100516084 EEF2KMT KASH5 NOAZFP SP6 CEP170B CLCF1 STK32C THYN1 ZC3HC1 CAPN3 HOXD1 TATDN1 LOC100514009 ELL2 ADD2 RABGEF1 NOP9 CCDC66 CCDC120 CD247 INO80B TIMM22 RILPL2 MAST2
CYP7B1 RUSC1 TNR TTI2 CACNA1I UPK2 LOC100520991 UACA SMPDL3B FBLIM1 CDKN2C ITGA11 CEP85L INPP4B SEZ6L LOC110259001 MPP7 SNRNP48 PDP2 OPRK1 SOWAHB TFF3 METTL22 LOC100154959 OXNAD1
CLEC2B GDF10 F1S6W1_PIG A0A5G2R9S5_PIG CNTN5 KCNS3 CDH24 STAMBP SCML4 TPT1 TRAP1 MRPL12 PLAG1 CDKN3 ZNF395 IFN-DELTA-5 ZNF697 DENND2B COL4A4 TREM1 ZC2HC1A LOC100522401 ZMPSTE24 MIR152 ZNF45
ADSS2 GON7 APOBEC3B MIR181B-2 DGKE LYPD5 FAM3A ATF5 PRDM15 FAM199X RNF5 BCAM CCDC137 EME1 ZSCAN26 KLHL5 RDH14 MRPL47 NUTF2 RASL12 LOC100153094 SH2D4B FKBP7 LMLN LSM3
ZNF346 GANC LCK ARK2C F1RXJ8_PIG CDX2 ZNF277 NOL10 UCK1 DZIP3 MTMR4 MIR105-2 HELB GAREM2 ZNF335 VCAM1 TSFM EVC NUP133 LDLRAD2 UTP3 ZNF385B A0A5G2RGZ8_PIG RIMS4 SOSTDC1
UTP11 SLC38A10 GCKR ADGRA3 AK8 TUBGCP6 PIK3R4 NELFA FTH1 STX11 BCO2 SCN4A HSF2 TXNL4A ALOX15B ZNF76 IFT88 MRPL10 RASA3 ATP5ME IRF2BP1 SLC26A7 SLC35B3 PPP2R5D ESRRB
ARHGAP4 KAZALD1 LOC100523310 DSTYK EFNA5 PCDH17 RSAD1 MIR181C IGSF21 GNPDA2 SCIMP RAB34 PTGR1 RSPO3 DUSP28 PRPH LMBR1L VPS33A TOPORS RSPO4 ZFP1 PTRH2 FEZ2 DNAJA3 COX18
FAM185A CDH23 TDRD12 E2F6 ZBTB6 INTS6L ARAP1 SEPHS1 ART4 SEC14L5 NPTX2 LOC641352 MICALL2 POLE3 CLTRN CCDC180 GLP2R UTF1 PDZRN4 MON1B BUD13 CDC123 F1RHG2_PIG FAM162B ABCF1
MRPL22 RBM19 KLHL1 NOC3L PYROXD1 NME2 ssc-miR-155-3p C2orf73 ESM1 NCALD ZFYVE27 WRAP53 STAG3 IKBKB HEPH C19orf54 ZNF250 KCTD7 SHH PTPN18 CYP1A1 F1S975_PIG ERCC8 NEDD4 EDDM3B
APLF MSRB1 EBNA1BP2 PRRG2 TRIM21 MESP1 CYB561D1 CXCR4 SPATA13 A0A5G2QIM0_PIG LOC100513863 TNPO2 FES ACER2 PCGF6 DGKZ ISG20L2 HYAL2 CASQ2 BBS12 TTPAL NDUFB11 FMO1 VANGL2 ERI2
BICDL2 DPP10 CDK5R1 USP2 SSTR1 SGTB CCDC60 LOC100513011 SSRP1 PTPN7 IFNAR2 NDUFA10 DNM3 CCDC177 TMEM8B NPAT LRRC43 PRKG1 NALF2 ADPRH AMER1 RPS6KA5 LOXL3 DYM MSX1
SIRT7 UNC5D LOC100152475 TLDC2 SDR42E1 TLCD1 TUSC1 FKBP3 DOK7 CCNB2 CCDC22 TCF23 CD40 CHGB IFT57 SSX2IP ADAM11 CDKN2AIP SP7 CIART CFL2 SRM STMN2 ZNF25 GZMM
DYNC2H1 CHMP6 TMEM204 MTIF2 RHOBTB3 KLHL33 VASH2 TCHP ID3 SLC30A8 LOC100153925 SUN1 SNAPC3 CLN5 POLB ADORA3 G2E3 SERAC1 CYRIB BCDIN3D ST6GALNAC6 CNNM4 CBX4 ZNF684 KCNC3
RPS27L PROX1 HEPACAM2 YBX2 COL13A1 PFKFB1 LOC106504545 ICE2 ARHGAP18 KCND2 DDX51 SYNGR3 GRK7 PRRX1 ECD LOC100515643 A0A5G2QZE0_PIG GABRD LRRC4 WDR97 COL21A1 FGF9 A0A5G2RDH0_PIG VAMP2 XPR1

Identifier: BTO:0000493
Parent terms: is a bladder
